# decreased circulating isoleucine level

Organism: Mus musculus
Source: Mouse Genome Informatics, Mammalian Phenotype annotations of single-gene genotypes

reduction in the amount per unit of blood of isoleucine, an essential branched-chain alpha-amino acid that is used in the biosynthesis of proteins and is important in hemoglobin synthesis and regulation of blood sugar and energy levels

Genes whose perturbation gives this phenotype (1):
- Slc38a4 (solute carrier family 38, member 4): Slc38a4<em#Smtb>/Slc38a4<+> PMID:31570606; Slc38a4<em#Smtb>/Slc38a4<em#Smtb> PMID:31570606

Identifier: MP:0030716
Synonyms: hypoisoleucinaemia; hypoisoleucinemia; reduced circulating isoleucine level
Parent terms: is a decreased circulating amino acid level; is a decreased isoleucine level; is a abnormal circulating isoleucine level
